# SOX8 (SRY-box transcription factor 8)

Organism: Homo sapiens
Source: ChEA3 tissue library, urinary
Content: genes co-expressed with the factor in samples of this tissue

Co-expressed genes (300):
SPSB4, CBX2, EMILIN3, RADIL, C2CD4C, CASKIN1, RBM10, PAGR1, BRSK1, FAM171A2, ZNF48, POLD1, IGDCC3, GPSM1, TMEM121, CTB-50L17.10, CERS1, FGD1, MPPED1, PHF21B, HOXD11, CITED1, SAMD11, MAZ, FBXL19,
CENPV, HIC2, MEX3B, ROR2, KCNN1, PLPPR3, TCF3, ADAM11, KCNH2, TRIM28, ADGRL1, PELP1, BAHCC1, SRRT, CHTF18, DVL2, ART5, CSNK1E, ZCCHC3, RCOR2, TELO2, DHX30, TGIF2, MCM2, DPYSL4,
EPHA8, DUS3L, ZNF74, SHISA8, H1-10, SMARCB1, TMEFF1, SSBP4, BRAT1, ZNF768, TUBB2B, SLIT1, ISYNA1, PTOV1, VSTM2B, HES6, USP11, MACROH2A2, PHF13, PPP2R3B, MATK, NPAS1, FZD9, NUDT11, TIMM44,
PDXP, HEY1, COL2A1, UTS2R, ANKRD13B, MARCKSL1, MCM7, AKAP8L, RACK1, WNT3A, CHST10, COL26A1, HOXC4, KIF22, SULT4A1, EFNB3, TEDC2, PRMT1, HOXC11, LRRC4B, HNRNPL, SHC2, ECEL1, B4GALNT4, ATF4,
HOXA11, ILF3, KIF7, CNTFR, SPINDOC, GBX1, CEP131, MED24, MAMSTR, USP22, REEP2, MAGED4B, WNK2, XRCC3, APBA2, ABCC8, AXIN1, RIMS4, FOXD1, ZNF689, ZNF853, PITX3, HMX1, RNF40, DISP3,
MCM5, HDHD5, MTA1, SHD, KDM2B, HOXC5, RBM14, CDT1, UHRF1, SIX5, SNCB, ADAT3, SIX1, DBN1, EIF3G, TRAP1, SIX2, SPTB, CCDC74B, NME4, PPP4C, JPH3, CDC25A, FAM53C, ARHGAP33,
TMEM240, DIRAS1, CSNK1G2, LMX1B, SOBP, UTF1, UBE2O, ST8SIA2, MSH6, SDK2, NUDT10, CDC34, TBKBP1, NCAPH2, DPF1, HSF2, POLDIP3, PIAS4, UNK, SCML2, ELP5, FAM43B, SAMD1, HNRNPA0, NKX2-5,
FBRSL1, EFNA2, HES4, ZBTB12, NAT14, SENP3, YTHDF2, SNRPB, GNAZ, SMARCD1, CHST8, MKS1, NKX3-2, LMTK1, NR2F1, ARHGAP39, BOD1, SLAIN1, ANO8, CD2BP2, FBXO10, DPYSL5, PRR7, LLGL1, CBARP,
SCARF2, GP1BB, SNRNP40, SOX12, TAF4B, MEN1, IRF2BP1, GRK6, GTF3C5, MSI1, APBB1, B4GALNT3, RRM2P3, CBX8, ZNF263, TIMELESS, UNCX, KCNQ2, PPP5C, CCT4, NOC2L, SH2D7, MCM6, GPR27, DIPK1B,
GEMIN4, ATXN7L2, NGDN, DUSP8, MCRS1, FXR2, FOXO3B, SMARCD3, NPM1, SNRPA, EIF4A3, AMPH, WASF3, DCAF15, NOC4L, HOXA5, TAF5, DHX37, THOP1, C1QBP, DNAAF3, DDX56, DOT1L, CIB2, RPL18,
MAGEB6, NKRF, NFATC4, PRR22, LBX1, PANK4, UBE2I, TSEN54, KCNJ11, DEAF1, KATNB1, NT5C3B, USP1, FBN3, PRR14, PFAS, EN2, PIANP, CHN1, MCM3, CTXN1, ALX4, RPS3, AUTS2, KHSRP,
SMO, CHAF1A, SSBP3, TCP1, CDH24, SEPTIN6, SRF, CACHD1, ADAMTS13, RPL5, SP9, NUP160, UNG, DHFR, RPS2, RTL5, SCNN1D, KNDC1, WNT11, SMARCA4, RPL24, CCDC8, NRTN, DMRT3, MMP23B
